# NONMMUG015097

Organism: Mus musculus
Source: miEAA, NPInter precursor

microRNAs (3):
- mmu-mir-421
- mmu-mir-125a
- mmu-mir-125b-1
